medial amygdala, posteroventral part
Mus musculus, Enrichr library Allen Brain Atlas

Set type: genes expressed above or below the brain average in a brain structure
Resource: http://www.brain-map.org/

Up-regulated or higher (301):
Ttc4, Tram1l1, Gpr85, Trim24, Slpi, Kctd4, Camk2d, Get4, Btc, Ankmy2, Alx3, Mael, Trhr, Piwil1, Vill, Kprp, Wtip, Fcsk, Pign, Fbxo8, Abcg2, Tmlhe, Laptm5, Ralgps2, Adcy4,
Nudt7, Cckar, Gnaz, Lrrc18, Gtf2h1, Tmc4, Ppp1r7, Esr1, Ift56, Proc, Kcne4, Gmds, Pcdha4, Bub1, N4bp1, Ccin, Pigm, Spem1, C16ORF93, Bcl2l12, Pde6h, Grhl1, Trim28, Ndufv3, Rnpepl1,
Gprc6a, Tert, Tgs1, Pcdh18, Rnf121, Slc25a22, Kcnv2, Dhrs11, C17ORF50, Pak3, Ssr3, Fam53a, Nup43, Carm1, Rprm, Tapbpl, Gps2, Zbtb12, Aldh18a1, Marcksl1, Pbld1, Agtr1a, Spint1, Mrgprx2, Tfap2a,
Ccnb1, Gng7, Nme3, Rbfox1, Slc22a1, Pef1, Cda, Prkg1, Pcdhb14, Glra3, Lime1, Rfx1, Tmem82, P2ry12, Unc5d, Slc12a3, Cdh16, Slc26a8, Dnajc16, Tfr2, Fat4, Frrs1, Nlrp2, Esyt3, ZNF558,
Mical2, Epx, Dsg1a, Ripor3, Dkk1, Pkia, Rhbdf2, Runx1t1, Ifi35, Ccdc137, Erlin1, Prss21, Adgrg4, Glce, Tlx1, Ddx5, Clspn, Opn1mw, ZNF14, Adcy6, Tmie, Fam162a, Thbs3, Mpzl3, Cdrt4,
Grik1, Npy2r, Nle1, Crlf2, C4ORF26, Stc1, Tada1, Pxn, Ilkap, Klhl5, Poglut2, Slc34a3, Smpd4, Scnn1b, Fance, Fbxo16, Pex5, Rab27a, Gngt2, Ap2m1, Alkbh2, Slc52a2, Rfx3, Pnck, Egln2,
Foxj3, Tnfrsf12a, Arsi, Tox3, Crisp2, Ears2, Il17d, Tent4b, Clec7a, Crim1, Rbm6, Rspo3, Slc44a3, Slc22a12, Vps16, Foxo1, Il25, Arr3, Rbbp6, Pcgf6, Or10c1, Lenep, Nanp, Chic2, Slc43a1,
Hook3, ZNF275, Casr, Acot8, Terf2ip, Spon2, Zfp524, Mov10, Klk5, Ccdc42, Vil1, C8ORF33, Sesn3, Lmo7, Rcl1, Pelo, Rreb1, Slc2a3, Hnf4g, Wnt1, Aurkc, Met, Gnpat, Slc25a43, Cspg4,
Cmtm4, Adgrl2, Cops8, Lrba, Boll, Cd163, Capn9, Six1, Gabrb1, Adamts13, Hnf1b, Irx1, Hspa1l, Fli1, Crb1, Dhcr7, Emp3, Pglyrp3, Lrrc25, Hmcn1, Pold2, Casz1, Trim25, Commd5, Zbtb7c,
Rad54l, Acvr2a, Pias4, Pde6a, Adcy5, KIAA0825, Tmprss11a, Smoc1, Pah, Nol11, Aurkb, Mybpc3, Gsdma, Eif4enif1, Scn5a, Cldn10, Cmbl, Il2rg, Armc7, Pip5k1b, Arhgef16, Gpc6, Amigo3, Bcl9l, Trpv1,
Cdh4, Plxnc1, Ppp2ca, Plekha1, Tasp1, Eefsec, Ets2, Bdh2, Nup160, Wnt9a, Gch1, Klk12, Lipi, Slc18a1, Chmp4c, Hmox2, Vrk2, N4bp2, Tmem215, Pou2af1, Ppm1g, Cbx5, Hinfp, Prr15l, Wfikkn2,
Mbtd1, Stat5b, Ca8, Fbxo10, Aldh3b1, C10ORF35, Sdk1, Dmrtb1, Adgre5, Ift27, Spink1, Pkig, Slc13a5, Entr1, Cd3e, Mdp1, Ints3, Gja5, Gdpd2, Kdm4b, Hgd, Meltf, CYP4F22, Ints4, Slc16a14,
Fjx1

Down-regulated or lower (300):
Dcaf8, ZNF804B, Pde3a, Slc72a1, Bphl, Mxd1, CYHR1, Nus1, Msh5, Bach2, Ddx1, Lipf, Panx1, Enpp2, Mospd2, Stard9, Gga3, Ints12, Zswim5, Gdf3, Zfp488, Emb, Lpar6, Itgb1bp1, Arhgef10,
Hdx, Veph1, Cpeb2, Dph3, Mypop, Clvs1, C1ql4, Lsm1, Hcn2, Ca2, Auh, Nol7, Iars2, Sec24a, Fndc5, Tubb4a, Tcirg1, Oxsr1, Ndrg1, Ufsp2, G6pdx, Tymp, Ephb1, Zdhhc9, Yes1,
C22ORF23, Coro6, Tmem74, St8sia1, Erbb3, Xk, KIAA0391, Wfikkn1, Col11a2, Acss2, Tonsl, Ndufb5, Pdp2, Nme5, Ergic2, Ehmt1, C9orf72, Sgo2a, Zmat4, Psat1, Eogt, Nrbp1, Col15a1, Lancl3, Cpm,
Fbxw5, Hcn4, Edn1, Nmral1, Ttc36, Gatad1, Klhdc8a, Smad1, Ndufc1, Llgl1, Iah1, Bcar1, Adipor2, Ms4a3, Ano10, Kcnk15, Phkg2, Rwdd4a, Aspa, Lypla1, Zfp354b, Acbd4, Mrpl47, Cops3, KIAA1751,
Osbpl1a, C9ORF116, Rps20, Nat8l, Mif, Umodl1, Ugcg, Immt, Prkra, Letm2, Nfatc2, Glrx, Pnn, Fto, Cep164, Ebpl, C16ORF13, Kcp, Dpysl3, Lpar1, Nfe2l3, TNFRSF10A, Gatm, Tmem126b, Dedd2,
Fbxl17, Zfp30, Rab31, Znhit2, Snrpd3, Gbf1, Ccdc18, Scn1a, Clic4, Best1, Psen2, Map3k8, Fam53c, Lrrc10b, Timm23, St6galnac1, Septin2, Kif13a, Slc61a1, Adgrg1, Sp1, Mmp7, LOC101929469, Scand1, Gab1,
Grpel2, Carmil1, Phb1, Inpp5a, Scn4b, Gpr158, Gp9, Mul1, C14ORF93, Fsd1, Cdr2l, Dnhd1, Cdan1, Qdpr, Tmem132c, Stard5, Unc5b, Trp53i13, Tspan2, Gpx4, Cyp24a1, Klhl9, Syt15, Dstn, Rab44,
Snph, Phlpp1, Chchd10, Cops5, Grm6, LOC728637, Cpsf2, Stox1, C5ORF63, C17ORF89, Kdm5d, Nfasc, Plekhh1, H1f6, Frmd4b, Prr18, Col27a1, Arrdc3, Fn3k, Fnip2, Pdcl3, Apobr, Cadps, Rnf103, Cldn11,
Plcl1, Cplx1, Ptchd1, Msh6, Lamtor2, Hcfc1r1, Cct6b, Ugt8a, Pdcd2, Erc1, Slc36a1, Pm20d1, Agmo, Bace1, Slc12a2, Grem1, ZNF519, Anxa5, Rufy2, Stip1, Cxcl3, Tspan11, Steap2, Cd207, Mag,
Mrpl34, Plekhn1, Npc1, Pptc7, Galnt9, Rtn4ip1, Rhoa, Tmem33, Sod1, Larp4, Map3k4, Paqr8, Opalin, Ube3c, Pmel, Cox5a, Ruvbl2, Paqr5, Lsm10, Asb13, Tmem45b, Serac1, Lgi3, Exoc6b, Chodl,
Tspan17, Septin4, Urod, Miga1, Cacng7, Tbcd, Dao, TP53BP2, Plxnb3, Slc7a10, Cox7b, Fbxo33, Ltc4s, Bcas3, Nap1l4, Ddit3, Pik3ca, Marchf11, Suclg1, Srd5a3, Dok1, Ralb, Fa2h, Fryl, Jrkl,
Kat5, Teddm1a, Antkmt, Stxbp3, Degs1, Tbc1d10c, Daxx, Zbtb4, ZNF395, Pitrm1, Aste1, Ctrc, Inhbb, Tubgcp6, Plekhg3, Oit3, Sdcbp, Vps36, Lsg1, Slc25a39, Lypd4, Cntnap1, Nipal4, Layn, Med18
